# chloride transmembrane transporter activity

Organism: Homo sapiens
Source: Gene Ontology annotations
Aspect: molecular function
Evidence codes: IBA biological aspect of ancestor; IDA direct assay; IEA electronic annotation; IMP mutant phenotype; ISS sequence or structural similarity; TAS traceable author statement

Enables the transfer of chloride ions from one side of a membrane to the other.

Genes annotated directly (13):
- SLC26A4 (solute carrier family 26 member 4): enables, TAS PMID:10192399; IDA PMID:12107249; IMP PMID:24051746; IEA
- SLC25A14 (solute carrier family 25 member 14): enables, IDA PMID:22524567; IDA PMID:26182433; IBA
- SLC4A8 (solute carrier family 4 member 8): enables, IDA PMID:11133997
- SLC26A6 (solute carrier family 26 member 6): enables, IDA PMID:12444019; IDA PMID:15990874
- SLC26A10P (solute carrier family 26 member 10, pseudogene): enables, IBA
- SLC12A5 (solute carrier family 12 member 5): enables, IDA PMID:26333769
- SLC25A27 (solute carrier family 25 member 27): enables, IDA PMID:22524567; IDA PMID:26182433
- CFTR (CF transmembrane conductance regulator): enables, TAS; ISS; IEA
- SLC4A1 (solute carrier family 4 member 1 (Diego blood group)): enables, ISS; IEA
- SLC26A3 (solute carrier family 26 member 3): enables, ISS; IEA
- SLC1A1 (solute carrier family 1 member 1): enables, IMP PMID:8857541
- UCP2 (uncoupling protein 2): enables, IDA PMID:22524567; IDA PMID:26182433
- SLC26A1 (solute carrier family 26 member 1): enables, ISS; IEA

Genes annotated directly: enables, IEA (9):
- CLCN1 (chloride voltage-gated channel 1)
- CLCN2 (chloride voltage-gated channel 2)
- CLCN3 (Cl-/H+ antiporter 3)
- CLCN4 (Cl-/H+ antiporter 4)
- CLCN5 (Cl-/H+ antiporter 5)
- CLCN6 (Cl-/H+ antiporter 6)
- CLCN7 (Cl-/H+ antiporter 7)
- CLCNKA (chloride voltage-gated channel Ka)
- CLCNKB (chloride voltage-gated channel Kb)

Further genes annotated to more specific terms (90):
- GABRA3 (gamma-aminobutyric acid type A receptor subunit alpha3)
- SLC18A1 (solute carrier family 18 member A1)
- APOL1 (apolipoprotein L1)
- GABRB3 (gamma-aminobutyric acid type A receptor subunit beta3)
- GABRP (gamma-aminobutyric acid type A receptor subunit pi)
- BEST2 (bestrophin 2)
- SLC6A8 (solute carrier family 6 member 8)
- SLC1A4 (solute carrier family 1 member 4)
- ANO10 (anoctamin 10)
- ANO1 (anoctamin 1)
- SLC17A8 (solute carrier family 17 member 8)
- GABRB1 (gamma-aminobutyric acid type A receptor subunit beta1)
- SLC6A1 (solute carrier family 6 member 1)
- GABRD (gamma-aminobutyric acid type A receptor subunit delta)
- GABRB2 (gamma-aminobutyric acid type A receptor subunit beta2)
- GABRE (gamma-aminobutyric acid type A receptor subunit epsilon)
- AQP6 (aquaporin 6)
- ANO2 (anoctamin 2)
- CLCA4 (chloride channel accessory 4)
- CLIC2 (CLIC family member 2)
- ANO9 (anoctamin 9)
- SLC18A2 (solute carrier family 18 member A2)
- SLC17A7 (solute carrier family 17 member 7)
- ANO4 (anoctamin 4)
- TTYH2 (tweety family member 2)
- SLC22A1 (solute carrier family 22 member 1)
- ANO3 (anoctamin 3)
- GABRA5 (gamma-aminobutyric acid type A receptor subunit alpha5)
- GLRA3 (glycine receptor alpha 3)
- SLC26A9 (solute carrier family 26 member 9)
- SLC6A13 (solute carrier family 6 member 13)
- SLC4A3 (solute carrier family 4 member 3)
- CLIC1 (CLIC family member 1)
- SLC4A10 (solute carrier family 4 member 10)
- SLC6A6 (solute carrier family 6 member 6)
- GLRA2 (glycine receptor alpha 2)
- SLC26A5 (solute carrier family 26 member 5)
- GLRA1 (glycine receptor alpha 1)
- BEST3 (bestrophin 3)
- CLCC1 (chloride channel CLIC like 1)
- CLCA2 (chloride channel accessory 2)
- SLC26A8 (solute carrier family 26 member 8)
- GLRB (glycine receptor beta)
- ANO8 (anoctamin 8)
- ANO6 (anoctamin 6)
- SLC6A4 (solute carrier family 6 member 4)
- MFSD8 (major facilitator superfamily domain containing 8)
- SLC26A7 (solute carrier family 26 member 7)
- SLC12A1 (solute carrier family 12 member 1)
- CLIC6 (CLIC family member 6)
- SLC26A11 (solute carrier family 26 member 11)
- GABRG3 (gamma-aminobutyric acid type A receptor subunit gamma3)
- SLC4A9 (solute carrier family 4 member 9)
- SLC6A3 (solute carrier family 6 member 3)
- SLC4A2 (solute carrier family 4 member 2)
- CLCA1 (chloride channel accessory 1)
- SLC12A9 (solute carrier family 12 member 9)
- GABRG2 (gamma-aminobutyric acid type A receptor subunit gamma2)
- SLC6A12 (solute carrier family 6 member 12)
- GABRR2 (gamma-aminobutyric acid type A receptor subunit rho2)
- FXYD3 (FXYD domain containing ion transport regulator 3)
- CHGB (chromogranin B)
- GABRA2 (gamma-aminobutyric acid type A receptor subunit alpha2)
- ANO7 (anoctamin 7)
- SLC12A3 (solute carrier family 12 member 3)
- BEST1 (bestrophin 1)
- SLC12A8 (solute carrier family 12 member 8)
- SLC17A6 (solute carrier family 17 member 6)
- GABRR1 (gamma-aminobutyric acid type A receptor subunit rho1)
- SLC6A2 (solute carrier family 6 member 2)
- OCA2 (OCA2 melanosomal transmembrane protein)
- TMC4 (transmembrane channel like 4)
- SLC1A7 (solute carrier family 1 member 7)
- PACC1 (proton activated chloride channel 1)
- GABRR3 (gamma-aminobutyric acid type A receptor subunit rho3)
- CLIC4 (CLIC family member 4)
- GABRA1 (gamma-aminobutyric acid type A receptor subunit alpha1)
- BSND (barttin CLCNK type accessory subunit beta)
- BEST4 (bestrophin 4)
- SLC12A7 (solute carrier family 12 member 7)
- CLIC3 (CLIC family member 3)
- SLC26A2 (solute carrier family 26 member 2)
- SLC6A11 (solute carrier family 6 member 11)
- ANO5 (anoctamin 5)
- SLC12A6 (solute carrier family 12 member 6)
- GABRQ (gamma-aminobutyric acid type A receptor subunit theta)
- SLC12A2 (solute carrier family 12 member 2)
- SLC12A4 (solute carrier family 12 member 4)
- TTYH3 (tweety family member 3)
- TTYH1 (tweety family member 1)

Identifier: GO:0015108
Synonyms: chloride ion transmembrane transporter activity
Parent terms: is a monoatomic anion transmembrane transporter activity
Child terms with annotated genes: chloride channel activity (74); chloride:monoatomic cation symporter activity (21); chloride:proton antiporter activity (2); chloride:bicarbonate antiporter activity (16); sulfate:chloride antiporter activity (1)
